Organism: Rattus norvegicus
Source: miEAA, GO Annotations indirect mature

microRNAs (13):
rno-let-7d-5p, rno-miR-1-3p, rno-miR-10b-5p, rno-miR-124-3p, rno-miR-133a-3p, rno-miR-134-5p, rno-miR-150-5p, rno-miR-195-5p, rno-miR-206-3p, rno-miR-290, rno-miR-342-3p, rno-miR-376b-5p, rno-miR-433-3p

microRNA set: response to auditory stimulus (GO:0010996)
